UDP-N-acetylglucosamine metabolic process
Homo sapiens, Harmonizome dataset GO Biological Process Annotations 2023

The chemical reactions and pathways involving UDP-N-acetylglucosamine, a substance composed of N-acetylglucosamine, a common structural unit of oligosaccharides, in glycosidic linkage with uridine diphosphate. (Gene Ontology, GO_0006047)

Link: http://amigo.geneontology.org/amigo/term/GO_0006047
Set type: biological process
Association: gene-biological process associations from curated gene annotations
Measurement: association by literature curation

Genes (11):
- GFPT2 (glutamine--fructose-6-phosphate transaminase 2)
- GNPNAT1 (glucosamine-phosphate N-acetyltransferase 1)
- AMDHD2 (amidohydrolase domain containing 2)
- PGM3 (phosphoglucomutase 3)
- GNPDA1 (glucosamine-6-phosphate deaminase 1)
- UAP1L1 (UDP-N-acetylglucosamine pyrophosphorylase 1 like 1)
- B4GALNT2 (beta-1,4-N-acetyl-galactosaminyltransferase 2 (SID blood group))
- GNPDA2 (glucosamine-6-phosphate deaminase 2)
- SLC35A3 (solute carrier family 35 member A3)
- UAP1 (UDP-N-acetylglucosamine pyrophosphorylase 1)
- GFPT1 (glutamine--fructose-6-phosphate transaminase 1)
